Organism: Homo sapiens
Source: Rat Genome Database disease ontology annotations
Evidence codes: IAGP association of genotype and phenotype

Genes annotated directly (1):
- NCF4 (neutrophil cytosolic factor 4): IAGP from ClinVar; IAGP from OMIM; IAGP from ClinVar PMID:24033266; 2 more

Disease: autosomal recessive chronic granulomatous disease 3
A chronic granulomatous disease characterized by that autosomal recessive inheritance has material basis in mutation in the NCF4 gene on chromosome 22q12.
Identifier: DOID:0070194
Synonyms: autosomal recessive CGD, cytochrome B-positive, type III; autosomal recessive chronic granulomatous disease cytochrome b-positive type III; CDG3; CGD3; chronic granulomatous disease, due to NCF4 deficiency; GRANULOMATOUS DISEASE, CHRONIC, AUTOSOMAL RECESSIVE, CYTOCHROME B-POSITIVE, TYPE 3
Parent terms: is a autosomal recessive disease; is a chronic granulomatous disease
